# PD229084

Organism: Homo sapiens
Source: Probes & Drugs

Targets (4):
- AMPC: biochemical pActivity 4.3
- HTT (huntingtin): biochemical pActivity 5.9
- MAPT (microtubule associated protein tau): biochemical pActivity 4.8
- ALDH1A1 (aldehyde dehydrogenase 1 family member A1): biochemical pActivity 5.3
